# RSC2 (Rsc2p)

Organism: Saccharomyces cerevisiae
Source: TFLink, small- and large-scale evidence

Targets (14):
ACH1 CLB5 EGT2 GAL1 GAL10 GRX6 HTA1 HTB1 MDJ2 PDR15 SIT4 STP4 THI2 TPO1
